Organism: Homo sapiens
Source: miEAA, TransmiR Transcription factors precursor

microRNAs (49):
- hsa-let-7c
- hsa-mir-1255b-2
- hsa-mir-125b-2
- hsa-mir-1297
- hsa-mir-148b
- hsa-mir-181a-1
- hsa-mir-181b-1
- hsa-mir-206
- hsa-mir-218-2
- hsa-mir-3130-1
- hsa-mir-3130-2
- hsa-mir-3156-1
- hsa-mir-3681
- hsa-mir-3682
- hsa-mir-3692
- hsa-mir-3919
- hsa-mir-3941
- hsa-mir-4308
- hsa-mir-4491
- hsa-mir-4648
- hsa-mir-4681
- hsa-mir-4708
- hsa-mir-4744
- hsa-mir-4775
- hsa-mir-4803
- hsa-mir-504
- hsa-mir-548ag-2
- hsa-mir-548as
- hsa-mir-561
- hsa-mir-5692a-2
- hsa-mir-582
- hsa-mir-588
- hsa-mir-611
- hsa-mir-617
- hsa-mir-620
- hsa-mir-636
- hsa-mir-6745
- hsa-mir-6760
- hsa-mir-6835
- hsa-mir-6885
- hsa-mir-7-2
- hsa-mir-7107
- hsa-mir-7855
- hsa-mir-8053
- hsa-mir-8083
- hsa-mir-8084
- hsa-mir-922
- hsa-mir-9899
- hsa-mir-99a

microRNA set: PHOX2B
